Ring dermoid of cornea ORPHA:91481
Homo sapiens, Enrichr library Orphanet Augmented 2021

Set type: genes associated with a disease
Resource: http://www.orphadata.org/

Genes (101):
- AADAT (aminoadipate aminotransferase)
- AJUBA (ajuba LIM protein)
- ALX1 (ALX homeobox 1)
- AMOTL2 (angiomotin like 2)
- BCAR1 (BCAR1 scaffold protein, Cas family member)
- BMP4 (bone morphogenetic protein 4)
- CALU (calumenin)
- CAP2 (cyclase associated actin cytoskeleton regulatory protein 2)
- CARD10 (caspase recruitment domain family member 10)
- CAV1 (caveolin 1)
- CCN1 (cellular communication network factor 1)
- CD276 (CD276 molecule)
- CDR2L (cerebellar degeneration related protein 2 like)
- CGB7 (chorionic gonadotropin subunit beta 7)
- COL12A1 (collagen type XII alpha 1 chain)
- DCBLD2 (discoidin, CUB and LCCL domain containing 2)
- DKK1 (dickkopf Wnt signaling pathway inhibitor 1)
- ENAH (ENAH actin regulator)
- EPHA2 (EPH receptor A2)
- FAT1 (FAT atypical cadherin 1)
- FKBP10 (FKBP prolyl isomerase 10)
- FKBP9 (FKBP prolyl isomerase 9)
- FLNC (filamin C)
- FOXC1 (forkhead box C1)
- FOXD1 (forkhead box D1)
- FRAS1 (Fraser extracellular matrix complex subunit 1)
- FRMD6 (FERM domain containing 6)
- FZD7 (frizzled class receptor 7)
- GATA6 (GATA binding protein 6)
- GLI2 (GLI family zinc finger 2)
- GNG12 (G protein subunit gamma 12)
- GPX8 (glutathione peroxidase 8 (putative))
- GTF2IRD1 (GTF2I repeat domain containing 1)
- GULP1 (GULP PTB domain containing engulfment adaptor 1)
- HMGA2 (high mobility group AT-hook 2)
- HOXA11 (homeobox A11)
- HOXA13 (homeobox A13)
- HOXA7 (homeobox A7)
- HOXC10 (homeobox C10)
- HOXC11 (homeobox C11)
- HOXC5 (homeobox C5)
- HOXC6 (homeobox C6)
- HOXC8 (homeobox C8)
- HOXC9 (homeobox C9)
- HOXD8 (homeobox D8)
- KAZALD1 (Kazal type serine peptidase inhibitor domain 1)
- KDELR3 (KDEL endoplasmic reticulum protein retention receptor 3)
- KIF7 (kinesin family member 7)
- KIRREL1 (kirre like nephrin family adhesion molecule 1)
- LAMB1 (laminin subunit beta 1)
- LAMC1 (laminin subunit gamma 1)
- LAPTM4B (lysosomal protein transmembrane 4 beta)
- LRIG3 (leucine rich repeats and immunoglobulin like domains 3)
- LYPD6 (LY6/PLAUR domain containing 6)
- MET (MET proto-oncogene, receptor tyrosine kinase)
- MFAP2 (microfibril associated protein 2)
- MID1 (midline 1)
- MSX2 (msh homeobox 2)
- MYO1B (myosin IB)
- NR2F2 (nuclear receptor subfamily 2 group F member 2)
- NTF4 (neurotrophin 4)
- NXN (nucleoredoxin)
- P3H4 (prolyl 3-hydroxylase family member 4 (inactive))
- PABPC4L (poly(A) binding protein cytoplasmic 4 like)
- PACSIN3 (protein kinase C and casein kinase substrate in neurons 3)
- PCGF2 (polycomb group ring finger 2)
- PFN2 (profilin 2)
- PITX2 (paired like homeodomain 2)
- PITX3 (paired like homeodomain 3)
- PLCD3 (phospholipase C delta 3)
- PLS3 (plastin 3)
- POPDC3 (popeye domain cAMP effector 3)
- PPIC (peptidylprolyl isomerase C)
- PTPN14 (protein tyrosine phosphatase non-receptor type 14)
- PTPN21 (protein tyrosine phosphatase non-receptor type 21)
- RAI14 (retinoic acid induced 14)
- RBFOX2 (RNA binding fox-1 homolog 2)
- RHBDF1 (rhomboid 5 homolog 1)
- RND3 (Rho family GTPase 3)
- SERPINH1 (serpin family H member 1)
- SIX1 (SIX homeobox 1)
- SIX4 (SIX homeobox 4)
- SIX5 (SIX homeobox 5)
- SNAI2 (snail family transcriptional repressor 2)
- SNX7 (sorting nexin 7)
- SRPX (sushi repeat containing protein X-linked)
- STC2 (stanniocalcin 2)
- SYDE1 (synapse defective Rho GTPase activating protein 1)
- TBX18 (T-box transcription factor 18)
- TBX3 (T-box transcription factor 3)
- TEAD1 (TEA domain transcription factor 1)
- TEAD2 (TEA domain transcription factor 2)
- TEAD3 (TEA domain transcription factor 3)
- TEAD4 (TEA domain transcription factor 4)
- TENM3 (teneurin transmembrane protein 3)
- TPBG (trophoblast glycoprotein)
- TTC23 (tetratricopeptide repeat domain 23)
- TWIST1 (twist family bHLH transcription factor 1)
- UACA (uveal autoantigen with coiled-coil domains and ankyrin repeats)
- ULBP3 (UL16 binding protein 3)
- YAP1 (Yes1 associated transcriptional regulator)
